Disease: plasma cell leukemia
Species: Saccharomyces cerevisiae S288C
Database: Alliance of Genome Resources disease annotations
Description: A plasma cell neoplasm that is characterized by the presence of a circulating clonal plasma cell count that exceeds 2x10^9/L or is 20% of the leukocyte differential count.
Identifier: DOID:9513
Synonyms: plasma cell leukaemia; plasma cell leukemias; plasmacytic leukaemia; plasmacytic leukemia; plasmacytic leukemias
Parent terms: is a multiple myeloma
Evidence codes: IEA electronic annotation

Associated genes (1):
- EST2 (telomerase reverse transcriptase): marker via orthology, IEA based on TERT (Hsa)
